cone-rod dystrophy 15
Homo sapiens, Alliance of Genome Resources disease annotations

A cone-rod dystrophy that has material basis in homozygous mutation in the CDHR1 gene on chromosome 10q23.

Identifier: DOID:0111021
Synonyms: CORD15
Parent terms: is a cone-rod dystrophy
Evidence codes: IAGP association of genotype and phenotype

Associated genes (1):
- CDHR1 (cadherin related family member 1): implicated, IAGP
